thymus
Mus musculus (genes given as human orthologs), Harmonizome dataset BioGPS Mouse Cell Type and Tissue Gene Expression Profiles

A glandular structure of largely lymphoid tissue that functions especially in the development of the body's immune system, is present in the young of most vertebrates typically in the upper anterior chest or at the base of the neck, and tends to atrophy in the adult. (BRENDA Tissue and Enzyme Source Ontology, BTO_0001374)

Set type: cell type or tissue
Association: gene-cell type or tissue associations by differential expression of gene across cell types and tissues
Measurement: gene expression by microarray

High expression (1139):
KCNA3, DONSON, MMS19, SLA, RAPGEF3, MARK3, CD28, GTF2H4, SLC38A9, CHRNA9, DDX24, DNTT, ZNF148, PHF6, TBXA2R, TDP1, H4C9, FRAT2, BRWD3, CCAR1, ZNRF1, HDAC7, HDHD5, MR1, FNDC9,
ENDOU, RORC, DNAI4, PSMB11, SP100, IPO7, GABPB1, UBD, OGA, MXD3, CD8A, PTCRA, SYTL3, DIDO1, THY1, GIT2, TCF7, CD3E, LCK, TOP2A, DGKE, CBL, THEMIS, SCAI, FBXL12,
IL2RA, COLQ, TBATA, AGFG2, CRIP3, WDR90, ZNF790, TRAT1, GFI1, RBM4, RBM3, NR2C2, WNK1, PAX1, RCSD1, EPC1, PPP1R1C, RAB14, SON, ZNF668, RCBTB2, DYRK1A, NR3C1, TUBE1, IL12RB1,
MIER1, SLC35D1, SLC16A5, ARL5C, GIGYF1, ITK, NRF1, GIN1, GSE1, SSBP2, FAS, COG5, IWS1, TOX, CCR9, PPM1H, RMND5A, PTH, METTL8, NCAPD2, CCDC88C, MYB, TRIM39, SATB1, TIA1,
BCL11B, TUBGCP4, RAG2, RAG1, USP3, FBXW2, FBXL14, ASXL2, PROSER1, TNRC6B, HMG20A, KMT2A, BRD4, IL17RB, CDCA7, ROCK1, CLK3, PIK3CA, PDS5A, HMGB1, ZNF280D, CTCF, GPR180, LY75, ZBED4,
TAPT1, SP3, SPATA13, ZBTB26, NKAP, CHD1, TP53INP1, ATRX, ETS2, LSM1, SFPQ, BCL2, ATP10A, XRCC6, CREB1, IKZF5, UTP25, GLCCI1, SYNJ2BP, PBRM1, NEIL1, UBE2B, ZNF292, TAF1C, STAG2,
TASOR, DCTN6, PLXND1, ARID1A, CHFR, RTF2, DENND1B, PRPS2, KBTBD2, CCNG2, MPHOSPH9, UBL5, CNOT6, RAD21, USPL1, TRAPPC8, TNRC6C, MFAP1, TCF12, NCK2, HSDL1, PCGF5, RNPC3, MPLKIP, RPS14,
STX6, CCND3, DESI1, DCK, LTN1, NFATC3, NCAPD3, DDX17, RSBN1, CREBZF, CDKN2D, SMG1, H2AZ2, WDR12, CGGBP1, BTBD7, MED13L, SLA2, PEX13, C21orf91, ANKRD10, TOP2B, FAM20B, CSTF3, DOCK8,
DMTF1, RANBP6, GABPB2, MED13, ANAPC16, SAFB, CD8B, COX20, ANP32E, CSPP1, NRIP1, CEP43, SETD1B, SENP7, CNOT2, CSRNP1, HIPK1, CNOT8, TTC14, OSTM1, AKIRIN1, ARMC8, FCHO1, SOX4, RAI1,
CLK4, LAT, HACL2, GMFG, UTP11, CXCR4, PHRF1, ERBIN, PAPOLG, YY1, SF3B6, ITPKB, ZFX, HM13, SNAPC3, TBL1XR1, CBX3, HDAC8, SF3B3, AIRE, P2RY10, CCL25, HNRNPH3, PPP6R3, NEU3,
MAPK6, DLEU2, SH3KBP1, SKA2, INSL5, DYNLT5, ENTR1, AQP11, ALKBH1, SPO11, RPL5, SIT1, CUEDC2, LIG4, PDCD1, LPAR6, AP4E1, XPO6, IKZF2, TDRD5, TNFRSF8, FBXO8, LRCH4, CD4, PLEKHG2,
ZNF433, ANKHD1, GZMA, SOCS1, ITPRIP, PARVG, LY6K, SH2D2A, SAPCD1, PI4KB, PPP1R35, TESPA1, LYSMD3, STAP1, AP3S1, H2AX, ZNF329, GPATCH2, IL12B, TLK1, KIF11, PWWP2A, TUBB2B, ZNF48, PPP1CA,
KLHL42, PRKD2, PUM2, STAT5B, ESCO2, DNMT1, XTBD1, INTS1, LRCH1, FEN1, UBR1, BLMH, KRIT1, ZNF322, TRA2A, PATZ1, C5orf34, PIK3IP1, PYCARD, NOTCH1, PANK4, ABTB2, ZBTB1, BLTP1, CNGA1,
C16orf54, SRSF1, RUNX1, SSNA1, BTG2, PAIP2, KRAS, G2E3, RFX7, RNF169, BRF1, SOCS4, CHORDC1, PANK2, LUC7L3, ADNP, CWC25, TMPO, INTS13, FAM76B, PRPF40A, CDK2, MKI67, ITCH, FKBP5,
STAMBPL1, TNIK, FGFR1OP2, INTS11, POU5F2, LRWD1, HNRNPH1, ZNF770, TPT1, FBXL9P, IFT80, FOXP1, C1GALT1, DNAJB1, SFSWAP, SPSB3, IFNGR1, FHIP2A, KCNK15, RBM39, PAGR1, WDR33, ARPC2, HSPA4, ARID4B,
DDX54, ZNF707, ANO6, SMARCD2, SIRT1, MEX3B, RCC2, GRAP2, RPRD1B, NCBP3, PARP11, CTDSPL2, DHX15, OAZ1, NABP1, SMARCA4, NIPBL, ZNF236, RICTOR, PPT1, RPS15A, HNRNPA2B1, ESPNL, SUPT4H1, ZNF280C,
BACH1, PNRC1, CASP2, PKNOX1, RSBN1L, PAN3, CAPN3, ABCC5, ZC3HAV1, NSMAF, LBR, ETS1, CEP152, RGCC, CPSF6, YTHDC1, BRD3, HP1BP3, ZDHHC20, NCAPH, CD3G, MNS1, CTSL, KLF7, ZBTB17,
DLGAP5, GPC2, CD247, CD27, PTPN22, EPG5, RBAK, SPATA6, KNL1, BMAL1, HELB, ANKLE1, CCL21, LDLRAD4, LCP2, CD83, KCTD4, IL18BP, TXK, TMEM81, CD3D, DEF6, NBEAL2, BORA, IKZF1,
IKZF3, ZAP70, MAD1L1, TNFAIP3, ZNF717, PLXDC1, LYST, PCLAF, CD5, CD6, TXLNG, THUMPD2, FAM78A, CDK6, LEF1, ARHGEF39, XRN1, ITPR2, AATF, MYL10, UNC5CL, ACAP1, MSC, NUDT16, SPATS2L,
WFIKKN2, CDH4, TERF2, KDM5A, NT5C3B, FOXN2, MAP4K4, CDC7, RBM18, MTPAP, ELF1, ATAD1, SLC9A8, RBL1, ZNF219, PLPPR1, CASP8AP2, CRY1, ZNF629, MTRF1L, PCNA, TSC22D4, ANKS1A, PTEN, UBN2,
TUBGCP3, IFT25, FUS, THRAP3, POLA1, PPP2R3C, UPF2, ATXN3, RNF40, ZNF24, RECQL, FRYL, CCNT1, OMA1, NFYB, KIF15, GLT8D2, ZNF665, IFNAR1, RBMX, CMTM7, ZMYM2, CHMP1B, PPCDC, SLC15A2,
NXF1, TRIM59, POLQ, MBTPS1, PRKCH, GALNT12, BRWD1, RPL18A, CYBC1, PRP4K, UBALD2, ATP11C, NRM, TOP1, NLRC3, ELK4, BRD8, PHF8, NONO, SMC4, C6orf62, SRRT, TAF4, ZFTA, TMCC1,
RNF38, AAK1, NRAS, ANKRD16, ZFP62, PCNX3, RHOH, PSMD3, BRD10, SUZ12, ZNF830, MTERF1, SKAP1, RASA1, CKAP2L, FMR1, NSMCE1, CACTIN, TEX10, CDC5L, SCAND1, INTS9, TRPC4AP, CRAMP1, PSMB3,
TEC, PARG, LUC7L2, RPL39, CHIC2, KCNH6, UBTF, CCNL2, GGA3, NUMA1, DGKA, GNA13, INCENP, DDX42, CLSPN, MED1, APAF1, TRA2B, ABCB7, AVL9, ZNF518A, FAM117A, HNRNPM, RINL, ACIN1,
PAXBP1, DCLRE1B, ARHGAP45, NAA16, MRPL58, RNF166, ARFGEF2, NHSL1, KLF3, ARHGEF1, SASH3, LRRC42, GATAD2B, TGFBR1, NEIL3, STAT5A, CCAR2, ZBTB25, KDM3B, IL17RA, DDX3X, H2AZ1, KIN, UBN1, KANSL1L,
GEN1, FIBP, CYB561D1, HMX3, DFFA, RSPRY1, NFATC2IP, NAT2, NFKBIE, SLC25A51, PTPN7, AGBL5, PPP1R3B, TTF2, CDYL2, TCF19, ANKRD44, RASSF5, SLC43A1, ICOS, SAXO6, DCP1A, HAUS4, DCUN1D1, ADAMTS6,
CD274, E2F2, MBD4, RTF1, RASAL3, CSN2, TEDC1, IL16, CTSO, STIL, SLAMF6, ARHGAP31, CEP95, OSBPL11, MTF2, GMCL1, MCMBP, TIGD2, ASF1B, PRRC2C, BRPF1, ZNF22, CORO1A, ALYREF, FANCG,
FMNL1, OR1L6, MBTD1, ZDHHC8, PAK2, ART4, GRAMD1A, SNIP1, BPTF, ATAD2B, MLLT10, MECP2, ATP6V0A2, NUCKS1, CAPN7, RNF141, FAM133B, BMF, CPNE1, UHRF1, UBE2D1, ZNF367, NCOA5, RBM5, SRSF3,
CCDC88B, MRPS26, TRIM5, PBK, BCLAF1, PHIP, TAP2, SF1, WDCP, EMG1, SP1, MSH6, MEF2D, SRSF5, PIGX, PRKDC, MAN1A2, BDP1, TOM1L2, ZBTB9, KLHL3, RC3H1, IL21R, CPAP, C5orf24,
TRIM11, NUDT21, LY6E, SLC46A2, SLC9A9, PPP3CB, PPP1CC, SECISBP2, ARL6IP1, LTA4H, RBM26, ETV3, EAF1, KPNA4, HNRNPF, RPS27A, SERINC5, MRGPRX1, WASF2, EZH2, MAU2, TRPM1, FAU, TTLL3, USF3,
MED12, RBM12B, SLC29A3, SGK3, PSMA6, NT5C, SMARCA5, IMPA2, ARHGDIB, PSMB8, PHKG2, VCAM1, WRAP73, TTPAL, ASPM, C14orf93, SBNO1, KIF21B, ZNF205, WRN, CCNL1, FRMD7, LIN9, CAPZA1, RBM22,
ZNF143, AGTRAP, ITM2A, E4F1, KDM4C, FEM1C, BIRC6, ALKBH8, TERF1, NFRKB, TAGAP, CCP110, MAML1, SPAST, AAGAB, E2F8, TFDP1, SCYL3, CRKL, CPSF7, PRODH, MTCP1, EGR2, WHRN, PRMT9,
SIRT7, BCL2L11, PTGER4, SLCO3A1, RAMP1, TDP2, MEPCE, MBNL1, IFIT2, CCM2, HES6, HCFC2, TTC9C, KIF18B, PTBP2, HNRNPR, LIME1, POU6F1, GBA2, MED15, HIRA, RCOR1, RNF145, TNC, SYT2,
YBX2, CTSW, ANKRD54, RAD54B, P2RX1, INPP4B, TMEM131L, GP2, RGS14, KRT17, MXD4, LIMD2, RPS6KA5, UCP1, ALS2, CD7, CD2, ARHGAP4, ULBP1, NEMP2, ZNF579, UPF1, DDX46, DLG1, ERI1,
CDK19, PARS2, NAA40, DEPDC1, PTRH2, RNASEH2B, APBB1IP, STK4, TMC6, GRK6, LPO, RPP21, FRMD8, CDCA3, TTF1, STK11, KLHL6, ORAI2, REST, RASA2, AEBP2, ABRAXAS1, MED20, GCC1, EDARADD,
ALS2CL, MTHFSD, EPC2, MRPL19, SERTAD3, CEP85, PPIL4, AKNA, HNRNPLL, IFTAP, PGLYRP2, RHBDL2, SETD4, COMMD8, EMSY, ZBTB45, RAB29, UFSP1, SETD7, CCL20, ADA, EP400, PDIK1L, LIMS1, PRKD3,
TEKTIP1, CDK20, MGAT5, MIS12, USP34, KAT2B, FYB1, CDCA4, BCL6, CCNB2, PCBP1, AP5M1, DMAC1, LMAN2L, ZNF654, VARS2, PCMTD2, ZNF260, CSTB, KCTD18, ADCY6, PLGRKT, POU2F1, ATOH7, PTPRC,
DNAJB3P, RBCK1, CAPRIN1, MTA2, DNAJC9, ZNF184, CEP97, SKA3, CERK, NDC80, EXOC8, CD84, DUSP28, PELI1, INO80C, SASS6, KIF18A, PLAGL2, VRK3, NSD2, PPP4C, PLEKHF2, STK17B, NUP210, ZNF638,
RRM2, ZNRF4, CRLF3, MAP4K2, CDC25B, FBXO5, RPA3, GMEB2, CSNK1G1, CSK, PDPK1, ENTREP3, SELPLG, MCM7, INIP, NAA30, MAPK8, STX16, CBFB, DDB2, DDX39B, SMC1A, KANSL1, RSF1, SP4,
USP18, MRPS11, IKBKB, CIP2A, XIAP, RPS16, ZNF644, CIITA, NTAQ1, POMT1, MAP2K6, PSMB9, ZNF780A, PITHD1, PABPC1, RNF138, ARHGEF6, KCNQ1OT1, PMS2, MOB3A, FLVCR1, ZYX, DCAF5, TNFRSF13B, PTPRCAP,
GIMAP1, HLA-DMB, CLCC1, ITGA4, DOCK2, PRC1, PSTPIP1, ICAM2, CENPI, ALOX12P2, ATG16L2, CD69, CYTIP, IKBKE, ERI2, IL27RA, IL7R, TMIE, ABHD15, RIPOR1, ZNF213, FCGBP, NSL1, ZW10, RPL18,
SPDL1, HNRNPAB, MLANA, ATP13A4, PPIA, KDM3A, STK38, KNSTRN, HS6ST3, TOPBP1, ABCG1, POLR3K, RASSF2, NCOR1, TCEA1, DZIP1, KDM4A, CELF1, RAB30, SRSF7, GTF2I, TRPM7, CEP57, HLA-E, ISG20L2,
SPC24, PCF11, EIF4A3, CLK2, ANP32B, TAF5L, MBNL3, RPLP2, FBXO38, SHISA2, TET1, PIP4K2A, ZCCHC9, FAM107B, ZNF687, CLHC1, OSBPL8, GTF2IRD1, SF3B2, ESCO1, ACTL6A, TRMT112, HASPIN, SNX29, FLI1,
RIPK3, RBM14, SLBP, LIAS, C1orf50, ELF2, FBXO28, NSD3, NFYA, ERICH1, RNF111, PPTC7, ATP13A3, RAD1, USP1, MED30, UBASH3A, RELB, LSM3, SCN11A, KHDC4, ATF1, KDM5D, KLF13, AJM1,
DDX5, ATM, PCNX1, HTR5A, ST8SIA4, HMMR, OR4K5, WDR38, ABLIM1, ATP13A1, TOB2, RDM1, CFL1, SENP2, AP4B1, LSP1, DNAJC15, RAB8B, ISG20, DOCK11, B3GNT1, ZNF563, CCDC71L, PGGT1B, POP7,
NR1H2, NDE1, IRGQ, HYLS1, UNK, UBP1, AMH, HLA-DRB5, LSM8, TRIR, ECT2, SNRNP70, KMT2B, PARP9

Low expression (463):
LBX2, NGF, PNMA8A, NF1, SPSB2, TESMIN, PIK3C2B, CTTNBP2NL, MELTF, ZSWIM7, RDH13, BCAR1, FLNC, COL2A1, CCDC146, FBXL15, PRKAR2A, HGS, MPP2, TRIM3, SMIM1, OPN3, SNAI1, CACNA1G, SGSM3,
TLE2, RALYL, LGI4, NEO1, PRG3, PCDH1, PRSS22, MDH1B, SLC7A1, CHRNA7, HIPK4, KCNK16, CGRRF1, DTX4, RGS6, KRTAP10-7, UFSP2, ACR, DNAJC4, POC5, PLXNB3, NAT9, ICAM5, ARMH3, RHBDD1,
FCGR3A, NOS3, STPG1, KLHL18, CASK, OSBPL10, PELI2, ZNF76, FAM220A, PCDHB17P, SLC39A13, PDE9A, CALR, SH3BP4, SH2D5, HSPA12A, ZFPM2, WIPI1, MEA1, RNF216, ZFYVE9, SEMA6B, FNDC4, FER, MTUS1,
KLC2, ZC3H3, PRSS12, CABP5, ZBTB32, SLC35F5, DPYSL2, GAA, INTS10, TRPC4, CBY2, DYNLT2B, MROH7, IGFN1, RFFL, TMED1, NACC2, LDB2, SLC38A5, RUSC2, ZNF2, UBE2E2, SELENOM, SAMD10, FGFR1,
ACTL9, CDK5R2, SLC26A11, SNX21, SLC35E4, TMEM109, TMEM139, SOX7, NCS1, SVEP1, FAM131C, PHOX2B, NAV1, CLCF1, ADAM15, C19orf67, BRI3, ULK4, ROBO4, ZNF618, ARHGAP33, EML6, GFI1B, PAX4, INO80B,
WFDC12, MGRN1, DOCK7, EPGN, ATP10B, FBXW9, LAMB2, COPS7A, SPEG, SORBS3, TIMM10, ZCCHC14, ADAMTS14, NGFR, CDC42EP1, ODR4, PDGFB, REEP6, CHAC1, B3GNT4, RADIL, ACOT1, MRAS, DISP3, CHCT1,
ASPH, GALNT18, TXN2, SELENOH, RGSL1, GPX7, UBTD1, MAP3K9, AASDH, HPCA, RITA1, GLIS1, GPRC5C, BEST1, LMBR1, NT5DC3, DNAJC14, NEK1, OGG1, FOLR1, ADAMTS8, ELK1, LRFN1, ADGRF3, DNAJB9,
TREM1, LAMA5, PLEKHA4, RTKN, B4GALT4, ZNF516, IL17D, CDC42EP5, INSRR, AQP2, TM9SF2, TMOD1, TEKT1, ANKRD24, PCGF1, C3orf62, KCNAB3, WWC2, AWAT1, TRAPPC2, GADD45G, RAB3IL1, PODXL, AFDN, CHRM1,
CC2D2A, DHX32, DNAJA2, ATF6, RNF215, EVI5, RAB11FIP3, CCT6B, KCNB1, TRIO, P4HA2, SLC28A1, YPEL4, KLHL32, SGMS1, NLN, SLC36A4, NECAB2, CRYZL1, MED17, MPP3, ACVR1, BCAR3, PRKACA, ZNF428,
LEAP2, NDUFA10, PACSIN2, ARHGEF11, RFTN2, CRLF1, ERGIC1, EEA1, ZSCAN2, GAB2, SPRR2B, PRPF40B, H1-6, RHBDF1, DZIP1L, MYADM, CORO6, DMWD, PHYHIP, TTC8, ARHGAP21, OPHN1, CLCNKB, CIMAP1C, PCYOX1L,
SHANK2, DOK4, SGCE, SLIT2, MAFG, FAH, SPMAP2L, CSDC2, ZMAT2, REXO2, EI24, CHI3L1, TMEM209, SDSL, SCRN3, ABCB10, XXYLT1, SPTBN4, C1QTNF1, DBN1, NAPA, NPNT, TFE3, FEZ1, ADTRP,
NEUROD2, FAHD1, OSBPL2, NUDT9, HACL1, GAREM1, LTB4R, ACTRT3, TSPAN31, CLCN7, BTNL2, LZTS2, DIXDC1, DDOST, B9D1, FAM13C, IKBIP, SCRN1, RNF7, FKBP1B, IGLON5, RHBDD2, OR2AT4, GP9, CHID1,
SLC46A1, DENND5A, NHERF2, NEIL2, SCN1B, SLIT3, MMACHC, CYP20A1, CFAP91, TM7SF2, SLC16A2, KIAA0513, THBS3, PDGFRA, PALMD, DMD, ZC3H7B, ZNF25, NARS1, TIPE3, C1orf198, PRICKLE2, ANKRD61, BSG, ACVR2A,
HIP1R, STING1, GPLD1, AP3S2, CENPV, TLE6, PIP4K2C, DYSF, CPD, OR51E1, ZFP37, C11orf24, EDN1, GAMT, TOM1, TMEM126A, TNN, CGN, ZBTB7B, PSTK, DVL1, PTPRG, C8orf76, CLBA1, LRP5,
ADCY8, ASNS, RO60, ACSBG2, SEMA3A, TMEM11, TMEM141, CISD3, SLC6A7, SLC66A1, CGREF1, PCSK4, ADISSP, JUN, ATP6V0A1, GUK1, CYFIP1, PTK2, MPZL1, NUDT17, MS4A3, INPP5J, GTSF1, OR51I2, CDC42BPB,
DUSP15, TNFSF13, WFS1, GAS2L1, TIAM2, IGSF9B, GKAP1, SH3TC1, MVK, CIMIP2C, NUDT2, SYT8, C17orf75, CTTNBP2, HYOU1, KIF13A, CXCL14, KCNC4, ROPN1L, ASCL2, KCNQ3, CLUH, EGFL7, PLD2, CPT1C,
FBXO2, ERP44, TRIM13, PTH2, TLCD1, DAG1, PTDSS2, UTP18, PXDN, OLIG1, PARVA, CRELD1, MEPE, SELENOW, KCTD7, NABP2, HSD17B7, PROK1, IFT70B, OR52I2, NDUFAF2, RPUSD2, IFT74, ATN1, CLMB,
ANKRD53, DUSP22, MPZ, CREB3L3, SMYD4, LRRC20, SPDEF, EMP2, EPHX4, BEND7, FAM135A, ANKRD13B, PLBD2, GOLGB1, SIPA1L2, UTP23, TSPAN33, WDR19, RASGEF1C, CKB, RASGRP4, SOWAHB, NIPA1, DRC9, ADAM9,
SLC18A1, DUSP18, FIMP1, RNF185, TNFRSF14, PAQR3, SUSD2, UBLCP1, NICN1, FERMT2, ZDHHC1, CYTH3, GAS7
